isolated microphthalmia 2
Homo sapiens, Rat Genome Database disease ontology annotations

An isolated microphthalmia characterized by autosomal recessive inheritance of bilateral profound microphthalmia without associated anomalies and with normal intelligence that has material basis in homozygous mutation in the CHX10 gene on chromosome 14q24.

Identifier: DOID:0060839
Synonyms: isolated clinical anophthalmia; MCOP2
Parent terms: is a autosomal recessive disease; is a isolated microphthalmia
Evidence codes: EXP inferred from experiment; IAGP association of genotype and phenotype

Genes annotated directly (2):
- VRK1 (VRK serine/threonine kinase 1): IAGP from ClinVar PMID:25741868
- VSX2 (visual system homeobox 2): EXP from CTD; IAGP from ClinVar; IAGP from OMIM; 6 more
